Compound: digoxin
Species: Homo sapiens
Database: DSigDB
Evidence: PubChem bioassay activity

Targets (43):
- NR2F2 (nuclear receptor subfamily 2 group F member 2)
- IL1B (interleukin 1 beta)
- CYP19A1 (cytochrome P450 family 19 subfamily A member 1)
- EPAS1 (endothelial PAS domain protein 1)
- HIF1A (hypoxia inducible factor 1 subunit alpha)
- APP (amyloid beta precursor protein)
- NPY2R (neuropeptide Y receptor Y2)
- NR3C1 (nuclear receptor subfamily 3 group C member 1): Potency 0.5623 uM; Potency 1.0 uM
- NR5A2 (nuclear receptor subfamily 5 group A member 2)
- GALR3 (galanin receptor 3)
- TNFSF10 (TNF superfamily member 10)
- AR (androgen receptor): Potency 0.0617 uM; Ratio Potency (uM) 0.1028 uM; Potency 0.1365 uM; AR Potency (uM) 0.258048 uM
- MC4R (melanocortin 4 receptor)
- NPY1R (neuropeptide Y receptor Y1)
- NFE2L2 (NFE2 like bZIP transcription factor 2): Potency 0.058 uM; Potency 0.13 uM
- ATAD5 (ATPase family AAA domain containing 5): Potency 0.1635 uM; Potency 0.2593 uM
- NR5A1 (nuclear receptor subfamily 5 group A member 1)
- STK33 (serine/threonine kinase 33)
- PAX8 (paired box 8): AC50_uM 0.414 uM
- NOD2 (nucleotide binding oligomerization domain containing 2)
- INS (insulin)
- NCOA2 (nuclear receptor coactivator 2)
- ESR1 (estrogen receptor 1): Potency 0.0531 uM; Potency 0.1693 uM; ER Potency (uM) 0.193508 uM; Potency 0.2171 uM
- TDP1 (tyrosyl-DNA phosphodiesterase 1): Potency 0.2986 uM; Potency 0.5174 uM; Potency 0.5957 uM; Potency 0.8414 uM
- RGS4 (regulator of G protein signaling 4): Potency 1.6834 uM
- OPRM1 (opioid receptor mu 1)
- HTR5A (5-hydroxytryptamine receptor 5A)
- MITF (melanocyte inducing transcription factor)
- DRD1 (dopamine receptor D1)
- KLF5 (KLF transcription factor 5)
- NCOA3 (nuclear receptor coactivator 3)
- CFTR (CF transmembrane conductance regulator)
- NOD1 (nucleotide binding oligomerization domain containing 1)
- NCOA1 (nuclear receptor coactivator 1)
- MDM4 (MDM4 regulator of p53)
- STAT3 (signal transducer and activator of transcription 3): IC50 1.862 uM
- PTBP1 (polypyrimidine tract binding protein 1)
- GMNN (geminin DNA replication inhibitor): Potency 0.4109 uM
- TNF (tumor necrosis factor): Potency 0.3758 uM
- OPRD1 (opioid receptor delta 1)
- MDM2 (MDM2 proto-oncogene)
- IDH1 (isocitrate dehydrogenase (NADP(+)) 1): Potency 0.2311 uM
- SLC6A3 (solute carrier family 6 member 3)
